Compound: Apidra
Species: Homo sapiens
Database: DSigDB
Evidence: text mining of abstracts

Genes named with it (2):
- INS (insulin): PMID 23101952, 20151766, 24033863, 22027323, 21324825, 21679291
- HBB (hemoglobin subunit beta): PMID 23844569, 21324825, 24790413, 20463411, 21457066, 21719107
